Disease: spermatogenic failure 55
Species: Xenopus laevis
Database: Alliance of Genome Resources disease annotations
Description: A spermatogenic failure characterized by male infertility due to asthenozoospermia, with severely reduced sperm motility that has material basis in homozygous or compound heterozygous mutation in the SPAG17 gene on chromosome 1p12.
Identifier: DOID:0112337
Synonyms: SPAG17-RELATED CONDITION; SPGF55
Parent terms: is a autosomal recessive disease; is a spermatogenic failure
Evidence codes: IEA electronic annotation

Associated genes (1):
- spag17.L (sperm associated antigen 17 L homeolog): implicated via orthology, IEA based on SPAG17 (Hsa)
